Organism: Homo sapiens
Source: Harmonizome dataset DepMap CRISPR Gene Dependency
Set type: cell line
Association: gene-cell line associations by sensitivity of cell line to gene knockdown
Measurement: relative cell proliferation

Genes (311):
WDCP, KLHL7, WT1, GAS2L3, AXIN2, ZMYND11, TOPORS, WASL, CUX1, MSMO1, FRA10AC1, CWC27, CHMP1B, ZNRF3, MLLT1, TRAF3, SH2D5, RAD50, OTUD6B, AP1B1, SOX17, BCL6, PDLIM7, VTA1, FRAT1,
CX3CR1, CNOT4, ASH1L, KAT6A, GOLT1A, MECOM, CAPZA1, BHLHE41, KSR2, MYRF, NFKB2, RSF1, GPALPP1, BPIFA2, SIRT6, SH3D19, TTC31, AKAP8L, RAPGEF3, TSC22D3, FCSK, NOSIP, KIDINS220, BEND4, ARHGAP29,
CMTR2, ARHGAP23, SEMA3F, EPN1, SEPTIN2, PAX8, CCDC166, CENPO, FOSL2, FCAMR, PMEL, CRIPT, PCYOX1, PARD3, HILPDA, IST1, CALM2, NGLY1, XPR1, ZMYM3, SRRD, SECISBP2, FN3KRP, RAB35, RAB8A,
TMUB2, SQLE, HIVEP1, MICAL3, SMR3A, THAP4, CTBP2, NYNRIN, ENO2, VPS4B, ATP2B3, CEP350, VAC14, AHNAK, AHDC1, PDS5B, ATAD3A, PARD6B, AP2A2, DOT1L, RHPN2, BPIFA1, DNAAF5, C11orf24, MORF4L1,
ZCCHC2, SH3BGRL3, TDRD9, ZNF862, USF2, PRKCI, KRTDAP, YIPF1, NR2F2, IRF2BP2, DCAF15, CPPED1, RBM18, KDM4A, PALD1, HSD17B7, BRPF1, TNFAIP2, CATIP, BIN3, SPECC1L, ILRUN, WBP1L, UBXN2A, WIPF2,
C16orf54, OR7A5, NR1D1, CLIC6, DYDC2, CCDC6, ZNF141, RAB3IL1, NSRP1, ATG9A, SLC22A12, ST6GALNAC4, CTNNA1, PUM1, EML3, ZC3H4, RBPMS, MPDU1, SPDYE4, SPATC1, DDI2, RAMP2, CCDC54, ZNF619, ATXN7L3,
ARID1A, ERCC6L, CAB39, SPRYD3, TRIP13, SLC7A10, ZNF697, ZFAND2A, MGLL, TNKS, H4C9, ZNF219, RP9, TNNT2, DHX35, SPOP, MEIS1, ARF6, H2AC1, KIAA1671, SPTLC2, COP1, RTN4RL1, DNAJB12, SLC25A25,
IER5L, SREK1, KIF22, CENPP, HNRNPF, NKAPD1, SP2, ZBTB34, LRRC20, PER1, NXPH4, UBR7, H2BC7, CENPU, GPR137, SYT14, EGFR, SFXN2, OR1E1, FADS3, ENTPD1, CCDC138, JMJD4, PYGO2, TSPYL5,
KRT72, ANP32D, FBXO17, OR10G2, DQX1, H4C5, UBAP2L, OR5AC2, PDK2, DNAJC2, SLX4, IFNA2, DIAPH3, ZCWPW1, COL8A2, WAPL, PPP1R13L, SCRN2, CACUL1, ZNF34, RAMP3, DCTN1, OTUD5, KMT5B, MLLT6,
TMEM276, PCDHGA7, ORC2, LRIT2, ASNS, KRTAP9-9, CIRSR, ZMYND19, INIP, SPAST, ETV4, AAGAB, CBLL1, CD2BP2, RFFL, STAU1, MEX3C, OR4S1, FOXD3, SSH2, ZNF514, CTC1, USP35, MYOZ2, COL1A1,
PSTPIP1, ASS1, SLC12A5, FUS, PDS5A, TRAPPC2L, GJD3, FAM151B, GPS2, OLR1, KRT13, ZW10, INTS13, ADCY6, ADGRB2, NT5C1A, STAG2, VPS4A, UBXN2B, TRMT6, CYP19A1, RAD51B, C1D, SNRK, TSC22D1,
NFKBIB, HCRTR1, DSTN, MATR3, RAB3IP, SFTA2, ATXN7, SUN3, HLA-DOA, SHANK1, ENTPD5, SFTPD, KAT6B, ARPC2, PRB2, LRRC24, OOEP, LDLRAD2, TBC1D15, OR3A1, SCAF4, UBA6, APC, LCN10, UBE2G2,
HNRNPAB, IFITM10, CD300LB, CHMP1A, BCL2L11, GNB2, HHLA2, ABHD17A, RHEX, MCTS1, TMEM71

Gene set: COV413A
cell line derived from ovary (Klijn et al., Nat. Biotechnol., 2015)
Link: https://depmap.org/portal/cell_line/ACH-001340
